co-transcriptional mRNA 3'-end processing, cleavage and polyadenylation pathway
Rattus norvegicus, Gene Ontology annotations

Any process involved in transcription termination-coupled 3' processing of RNA polymerase II mRNA transcripts by the 3' end cleavage and addition of a poly(A) tail.

Identifier: GO:0180010
Synonyms: cotranscriptional 3' processing of RNA polymerase II mRNA transcripts
Parent terms: is a mRNA 3'-end processing; is a co-transcriptional RNA 3'-end processing, cleavage and polyadenylation pathway
Aspect: biological process
Evidence codes: IBA biological aspect of ancestor; IEA electronic annotation; ISO sequence orthology; ISS sequence or structural similarity

Genes annotated directly (8):
- Cpsf3 (cleavage and polyadenylation specific factor 3): involved in, ISO
- Cpsf6 (cleavage and polyadenylation specific factor 6): involved in, ISO
- Cpsf7 (cleavage and polyadenylation specific factor 7): involved in, ISS; ISO
- Cstf3 (cleavage stimulation factor subunit 3): involved in, IBA; IEA; ISO
- Nudt21 (nudix hydrolase 21): involved in, ISS; ISO
- Papola (poly (A) polymerase alpha): involved in, ISO
- Ssu72 (SSU72 homolog, RNA polymerase II CTD phosphatase): involved in, ISS; IBA; IEA; ISO
- Tut1 (terminal uridylyl transferase 1, U6 snRNA-specific): involved in, ISS; IEA; ISO
